activation of innate immune response (GO:0002218)
Danio rerio, FishEnrichr library GO Biological Process GeneRIF Predicted zscore

Set type: genes predicted for the term from their co-expression with genes already linked to it

Genes (74):
acvrl1, ano1a, anxa3a, aqp3a, ar, atp1a1a.2, cd2ap, cfl1l, clcn2c, cldnb, csnk1da, ctsk, cxcl11.1, cxcl11.8, dlx3b, dntt, entpd1, erbb3a, foxi3a, foxq1a, foxq1b, gadd45aa, gata3, gcm2, gja1b,
grhl1, grna, havcr1, hmgcs1, ifi30a, irf8, itpr3, jag1b, jupa, klf2b, lrrk2, lum, lyn, mlc1, mmp14a, mmp2, mpeg1.1, npc1, ntn5, optn, osr1, pappa2, pax1b, pmaip1, ponzr1,
ptgdsb.1, ptgs2a, pvalb7, rac2, rap1b, rbp4, rbp7a, rgs2, rpl3, runx2b, runx3, scinla, slc12a10.2, slc26a2, spi1b, stat5a, sting1, tgfb1b, tlr20.2, tnfrsf1a, tp63, twist3, upk3b, zap70
